Gene list: igf2bp1
Organism: Homo sapiens
Source: Harmonizome dataset GeneRIF Biological Term Annotations
Set type: biological term
Association: gene-biological term associations from literature-supported statements describing functions of genes
Measurement: association by literature curation
insulin-like growth factor 2 mRNA binding protein 1. This gene encodes a member of the insulin-like growth factor 2 mRNA-binding protein family. The protein encoded by this gene contains four K homology domains and two RNA recognition motifs. It functions by binding to the mRNAs of certain genes, including insulin-like growth factor 2, beta-actin and beta-transducin repeat-containing protein, and regulating their translation. Two transcript variants encoding different isoforms have been found for this gene. [provided by RefSeq, May 2009] (NCBI Entrez Gene Database, 10642)

Genes (9):
GHET1, HULC, IGF2BP1, ISCU, MAPKAPK5, MIR494, MYC, PTBP1, PTEN
